# mating projection

Organism: Saccharomyces cerevisiae S288C
Source: Gene Ontology annotations
Aspect: cellular component
Evidence codes: IDA direct assay

The projection formed by unicellular fungi in response to mating pheromone.

Genes annotated directly (8):
- CDC12 (septin CDC12): located in, IDA PMID:18552279
- FIG2 (Fig2p): located in, IDA PMID:11027318
- HBT1 (Hbt1p): located in, IDA PMID:11923536
- KCH1 (Kch1p): located in, IDA PMID:23204190
- RVS161 (amphiphysin-like protein RVS161): located in, IDA PMID:9566960
- SPH1 (Sph1p): located in, IDA PMID:11923536; IDA PMID:9214378
- STE4 (G protein subunit beta): located in, IDA PMID:11073983
- YCK2 (serine/threonine protein kinase YCK2): located in, IDA PMID:10198058

Further genes annotated to more specific terms (127):
- SEC4 (Rab family GTPase SEC4)
- ABP1 (Abp1p)
- CDC48 (AAA family ATPase CDC48)
- BEM1 (phosphatidylinositol-3-phosphate-binding protein BEM1)
- TWF1 (twinfilin TWF1)
- GYP5 (GTPase-activating protein GYP5)
- RHO1 (Rho family GTPase RHO1)
- SHO1 (osmosensor SHO1)
- SEC18 (AAA family ATPase SEC18)
- SAC6 (fimbrin)
- YCR043C (uncharacterized protein)
- ROM2 (Rho family guanine nucleotide exchange factor ROM2)
- DNF2 (aminophospholipid-translocating P4-type ATPase DNF2)
- SLA2 (Sla2p)
- END3 (End3p)
- SLA1 (cytoskeletal protein-binding protein SLA1)
- BIL2 (Bil2p)
- SHS1 (septin SHS1)
- SEC31 (Sec31p)
- SHM2 (glycine hydroxymethyltransferase SHM2)
- CHS3 (chitin synthase CHS3)
- EXO84 (exocyst subunit EXO84)
- KAR9 (Kar9p)
- BOI1 (Boi1p)
- CAR1 (arginase)
- CDC55 (protein phosphatase 2A regulatory subunit CDC55)
- MYO5 (myosin 5)
- PAN1 (actin cytoskeleton-regulatory complex protein PAN1)
- RGD1 (GTPase-activating protein RGD1)
- SEC10 (exocyst subunit SEC10)
- SOG2 (Sog2p)
- MDR1 (GTPase-activating protein MDR1)
- PXL1 (Pxl1p)
- LSG1 (ribosome biogenesis GTPase LSG1)
- BZZ1 (Bzz1p)
- EDE1 (Ede1p)
- LAS17 (actin-binding protein LAS17)
- CHS5 (Chs5p)
- SRO7 (Rab GTPase-binding protein SRO7)
- MOB2 (Mob2p)
- GLC7 (type 1 serine/threonine-protein phosphatase catalytic subunit GLC7)
- SLG1 (Slg1p)
- FUS2 (Fus2p)
- SHR3 (Shr3p)
- BSP1 (Bsp1p)
- MSB4 (Rab GTPase-activating protein MSB4)
- BUD6 (formin-mediated actin nucleation enhancer)
- ENT2 (epsin)
- TPD3 (protein phosphatase 2A structural subunit TPD3)
- FUS3 (mitogen-activated serine/threonine-protein kinase FUS3)
- EXO70 (GTP-Rho binding exocyst subunit EXO70)
- GIC1 (Gic1p)
- PEA2 (Pea2p)
- CPP1 (cysteine-rich palmitoylated domain-containing protein CPP1)
- MSB3 (Rab GTPase-activating protein MSB3)
- SRV2 (adenylate cyclase-binding protein)
- MKK1 (mitogen-activated protein kinase kinase MKK1)
- STE6 (ATP-binding cassette a-factor transporter STE6)
- SFB3 (Sfb3p)
- POP2 (CCR4-NOT core DEDD family RNase subunit POP2)
- BEM3 (GTPase-activating protein BEM3)
- FUS1 (Fus1p)
- SMI1 (Smi1p)
- MID2 (Mid2p)
- HYM1 (Hym1p)
- STE5 (Ste5p)
- BIL1 (Bil1p)
- PRM1 (pheromone-regulated protein PRM1)
- ABP140 (tRNA(Thr) (cytosine(32)-N(3))-methyltransferase)
- CDC11 (septin CDC11)
- KEL1 (Kel1p)
- ARK1 (serine/threonine protein kinase ARK1)
- CDC24 (Rho family guanine nucleotide exchange factor CDC24)
- PRM6 (pheromone-regulated K(+) transporter PRM6)
- PRK1 (serine/threonine protein kinase PRK1)
- CAP2 (F-actin-capping protein subunit beta)
- GSR1 (Gsr1p)
- FPK1 (serine/threonine protein kinase FPK1)
- CDC10 (septin CDC10)
- CDC3 (septin CDC3)
- KIC1 (putative serine/threonine protein kinase KIC1)
- AXL1 (Axl1p)
- SEC6 (SNARE-binding exocyst subunit SEC6)
- DNF3 (aminophospholipid-translocating P4-type ATPase DNF3)
- SEC2 (guanine nucleotide exchange factor SEC2)
- BNI1 (formin BNI1)
- GIC2 (Gic2p)
- ZRG8 (Zrg8p)
- AIP1 (Aip1p)
- STE20 (mitogen-activated protein kinase kinase kinase kinase STE20)
- CCW12 (Ccw12p)
- INP52 (phosphatidylinositol-3-/phosphoinositide 5-phosphatase INP52)
- SEC5 (exocyst subunit SEC5)
- ENT1 (epsin)
- DNF1 (aminophospholipid-translocating P4-type ATPase DNF1)
- SEC3 (GTP-Rho binding exocyst subunit SEC3)
- LRG1 (GTPase-activating protein LRG1)
- SMY1 (Smy1p)
- WSC3 (Wsc3p)
- CDC42 (Rho family GTPase CDC42)
- NCE102 (Nce102p)
- MKK2 (putative mitogen-activated protein kinase kinase MKK2)
- KEL2 (Kel2p)
- SEC15 (Rab GTPase-binding exocyst subunit SEC15)
- TDA2 (Tda2p)
- BNR1 (formin BNR1)
- CMD1 (calmodulin)
- SPA2 (Spa2p)
- FIG1 (Fig1p)
- SLT2 (mitogen-activated serine/threonine-protein kinase SLT2)
- RVS167 (amphiphysin)
- CAP1 (Cap1p)
- VRP1 (Vrp1p)
- SEC8 (exocyst subunit SEC8)
- BCK1 (mitogen-activated protein kinase kinase kinase BCK1)
- STE7 (mitogen-activated protein kinase kinase STE7)
- PAL1 (Pal1p)
- MYO2 (myosin 2)
- AFR1 (Afr1p)
- TAO3 (Tao3p)
- BEM2 (GTPase-activating protein BEM2)
- BIK1 (Bik1p)
- AIM21 (Aim21p)
- SYP1 (Syp1p)
- CBK1 (serine/threonine protein kinase CBK1)
- WSC2 (Wsc2p)
- FAR1 (cyclin-dependent protein serine/threonine kinase inhibiting protein FAR1)

Identifier: GO:0005937
Parent terms: is a plasma membrane bounded cell projection
Child terms with annotated genes: mating projection base (6); mating projection tip (124); mating projection membrane (6)
